Organism: Canis lupus familiaris
Source: Gene Ontology annotations
Aspect: biological process
Evidence codes: IBA biological aspect of ancestor; IEA electronic annotation

Genes annotated directly (1):
- SMOX: involved in, IBA; IEA

GO term: spermine catabolic process
The chemical reactions and pathways resulting in the breakdown of spermine, a polybasic amine found in human sperm, in ribosomes and in some viruses and involved in nucleic acid packaging.
Identifier: GO:0046208
Synonyms: spermine breakdown; spermine catabolism; spermine degradation
Parent terms: is a polyamine catabolic process; is a spermine metabolic process
